PD227418
Homo sapiens, Probes & Drugs

Targets (7):
- AMPC: biochemical pActivity 4.0
- TGR: biochemical pActivity 4.35
- POLB (DNA polymerase beta): biochemical pActivity 6.2
- MAPT (microtubule associated protein tau): biochemical pActivity 4.95
- MAPK1 (mitogen-activated protein kinase 1): biochemical pActivity 5.0
- ALDH1A1 (aldehyde dehydrogenase 1 family member A1): biochemical pActivity 4.4
- SMN1 (survival of motor neuron 1, telomeric): biochemical pActivity 5.7
